GO term: plus-end directed microtubule sliding
Species: Candida albicans SC5314
Database: Gene Ontology annotations
Description: The movement of one microtubule along another microtubule, where the motion is directed towards the plus ends of the microtubules.
Identifier: GO:0031535
Parent terms: is a microtubule sliding
Aspect: biological process
Evidence codes: IEA electronic annotation

Genes annotated directly (1):
- KAR3 (Kar3p): acts upstream of or within, IEA
